AK058003
Homo sapiens, LncTarD

Targets reported both ways (1):
- SNCG (synuclein gamma): Hepatocellular carcinoma, host(miR-15a), cell proliferation(-);cell metastasis(-); Breast cancer, cell proliferation(+);cell invasion(+);cell metastasis(+); PMID 28035067, 26136884
